iModulon: Potassium iModulon
Species: Escherichia coli K-12 MG1655
Database: iModulonDB, dataset modulome
Regulator: KdpE
Function: Potassium sensing and transport
Category: Metal Homeostasis
Overlap with the known regulon: precision 75%, recall 100%
Method: independent component analysis of an RNA expression compendium
Expression variance explained: 0.09%

Member genes:
- kdpD (b0695): sensory histidine kinase KdpD [Signal transduction mechanisms]
- kdpC (b0696): K(+) transporting P-type ATPase subunit KdpC [Inorganic ion transport and metabolism]
- kdpB (b0697): K(+) transporting P-type ATPase subunit KdpB [Inorganic ion transport and metabolism]
- kdpA (b0698): K(+) transporting P-type ATPase subunit KdpA [Inorganic ion transport and metabolism]
